UBQLN1 (Homo sapiens): relations recorded in curated interaction databases

UBQLN1 interacts with ABCC2 (IntAct/BioGRID) [PMID 21988832]; ABCF1 (BioGRID) [PMID 33277362]; ACBD5 (BioGRID) [PMID 34079125]; ACOT7 (IntAct/BioGRID) [PMID 25416956, 32296183]; ADIPOR2 (BioGRID) [PMID 35993436]; ADRM1 (IntAct/BioGRID/HPRD) [PMID 16713569, 20059542, 27114451]; AGPAT5 (IntAct/BioGRID) [PMID 25416956, 32296183]; AGR2 (IntAct/BioGRID) [PMID 25416956, 32296183]; AGR3 (IntAct/BioGRID) [PMID 21516116, 25416956, 32296183]; AHCYL1 (BioGRID) [PMID 22939629]; ALDH3A2 (BioGRID) [PMID 30442662]; ANOS1 (IntAct/BioGRID) [PMID 32296183]; APOC2 (BioGRID) [PMID 32296183]; APOC4 (IntAct/BioGRID) [PMID 32296183]; APP (IntAct/BioGRID) [PMID 16945923, 21852239, 32814053]; ARL6IP4 (IntAct) [PMID 32814053]; ASCL1 (IntAct/BioGRID/HPRD) [PMID 15492808, 32296183]; ASCL4 (IntAct) [PMID 32814053]; ASNS (BioGRID) [PMID 26344197]; ATP5MC1 (BioGRID) [PMID 27345149]; ATP6V1B2 (BioGRID) [PMID 22939629]; ATP6V1H (BioGRID) [PMID 22939629]; ATXN1 (IntAct/BioGRID) [PMID 25959826]; ATXN3 (IntAct/BioGRID/HPRD) [PMID 17082820, 32814053]; BAG6 (IntAct/BioGRID) [PMID 28075048, 32296183].
UBQLN1 interacts with BAHD1 (IntAct) [PMID 32814053]; BAIAP2 (IntAct) [PMID 32814053]; BCL2L10 (BioGRID) [PMID 22233804, 28075048]; BLZF1 (IntAct) [PMID 32814053]; BPIFA1 (IntAct/BioGRID) [PMID 25416956, 32296183]; BRPF3 (IntAct) [PMID 32814053]; BRWD1 (IntAct) [PMID 32814053]; C1QA (BioGRID) [PMID 21988832]; C1QTNF2 (IntAct/BioGRID) [PMID 25416956]; C1QTNF4 (IntAct/BioGRID) [PMID 32296183]; C3orf36 (IntAct) [PMID 32814053]; CALU (IntAct/BioGRID) [PMID 25416956]; CAPN3 (IntAct) [PMID 32814053]; CARINH (IntAct/BioGRID) [PMID 32296183]; CBX1 (BioGRID) [PMID 35271311]; CCL3 (IntAct/BioGRID) [PMID 32296183]; CCL7 (IntAct/BioGRID) [PMID 25416956]; CCNYL1 (BioGRID) [PMID 33277362]; CD3D (BioGRID) [PMID 19822669]; CD47 (BioGRID/HPRD) [PMID 10549293, 21125662]; CD99 (IntAct/BioGRID/HPRD) [PMID 16189514]; CD99L2 (IntAct/BioGRID) [PMID 25416956, 26871637]; CDIP1 (IntAct/BioGRID) [PMID 32296183]; CDKN1A (IntAct) [PMID 32814053]; CDS2 (IntAct) [PMID 32814053].
UBQLN1 interacts with CDSN (BioGRID) [PMID 32296183]; CFAP100 (IntAct) [PMID 32814053]; CFTR (IntAct) [PMID 36012204]; CHGB (BioGRID) [PMID 21852239]; CHMP7 (IntAct) [PMID 32814053]; CHRNA3 (HPRD) [PMID 16091357]; CHRNA4 (HPRD) [PMID 16091357]; CHRNB2 (BioGRID) [PMID 33961781]; CHRNB4 (HPRD) [PMID 16091357]; CLCN2 (IntAct/BioGRID) [PMID 26871637]; CLNS1A (BioGRID) [PMID 22939629]; COL10A1 (IntAct/BioGRID) [PMID 25416956, 32296183]; COL1A2 (IntAct/BioGRID) [PMID 25416956, 26871637, 32296183]; COL2A1 (IntAct) [PMID 32814053]; COL9A2 (IntAct/BioGRID) [PMID 32296183]; COLGALT2 (IntAct/BioGRID) [PMID 25416956]; COMTD1 (IntAct/BioGRID) [PMID 25416956]; COPS4 (BioGRID) [PMID 26871637]; COX4I1 (IntAct) [PMID 32814053]; CSN3 (IntAct/BioGRID) [PMID 32296183]; CSTF2 (IntAct/BioGRID/HPRD) [PMID 16189514, 25416956, 32296183]; CSTF2T (IntAct/BioGRID/HPRD) [PMID 16189514, 25416956, 32296183]; CTAG1A (IntAct/BioGRID) [PMID 25416956, 32296183]; CTAG1B (IntAct/BioGRID) [PMID 25416956, 32296183]; CTAG2 (IntAct/BioGRID) [PMID 25416956, 31515488, 32296183].
UBQLN1 interacts with CXorf38 (IntAct) [PMID 32814053]; CYB5R1 (IntAct/BioGRID) [PMID 25416956]; CYLD (BioGRID) [PMID 27591049]; DAZAP2 (IntAct/BioGRID) [PMID 32296183]; DBNL (IntAct) [PMID 32814053]; DCTPP1 (BioGRID) [PMID 22863883]; DEFA6 (IntAct/BioGRID) [PMID 25416956, 31515488]; DEFB115 (IntAct/BioGRID) [PMID 32296183]; DESI1 (IntAct/BioGRID) [PMID 29666234, 32296183]; DEXI (IntAct/BioGRID) [PMID 32296183]; DHX29 (BioGRID) [PMID 33277362]; DLX3 (IntAct) [PMID 32814053]; DMKN (IntAct/BioGRID) [PMID 32296183]; DNAJA3 (IntAct) [PMID 32814053]; DNAJB2 (IntAct/BioGRID/HPRD) [PMID 17082820]; DNTTIP1 (IntAct) [PMID 32814053]; DOLK (BioGRID) [PMID 26871637]; DPPA2 (IntAct) [PMID 32814053]; DPYS (IntAct) [PMID 32814053]; DPYSL5 (IntAct) [PMID 32814053]; DSCC1 (IntAct) [PMID 32814053]; DST (BioGRID) [PMID 33277362]; DUSP10 (IntAct) [PMID 32814053]; DYNC1I2 (BioGRID) [PMID 33277362]; DYNLL1 (BioGRID) [PMID 35271311].
UBQLN1 interacts with DYNLL2 (BioGRID) [PMID 35271311]; E2F1 (BIND) [PMID 12808131]; E2F8 (IntAct) [PMID 32814053]; ECM1 (IntAct/BioGRID) [PMID 32296183]; EDEM1 (BioGRID) [PMID 32423001]; EEF1DP3 (IntAct) [PMID 32814053]; EEF1E1 (BioGRID) [PMID 33277362]; EFEMP2 (IntAct/BioGRID/HPRD) [PMID 16189514, 16713569, 25416956, 32296183]; EFNB2 (BioGRID) [PMID 33277362]; EIF3B (BioGRID) [PMID 33277362]; EIF3L (BioGRID) [PMID 33277362]; EIF3M (BioGRID) [PMID 33277362]; ELL2 (IntAct) [PMID 32814053]; ENSA (IntAct) [PMID 32814053]; ENTREP1 (IntAct/BioGRID) [PMID 25416956, 34927784]; EP300 (IntAct/BioGRID) [PMID 21988832]; EPS15 (IntAct/BioGRID/HPRD) [PMID 16159959, 17082820, 18199683]; EPS15L1 (BioGRID) [PMID 16159959]; ERP27 (IntAct/BioGRID) [PMID 25416956, 31515488]; ERP29 (IntAct/BioGRID) [PMID 32296183]; ESR1 (IntAct/BioGRID) [PMID 31527615]; ESRP1 (IntAct) [PMID 32814053]; ESYT2 (BioGRID) [PMID 28075048, 30442662]; ETNK1 (IntAct/BioGRID) [PMID 25416956]; F8 (BioGRID) [PMID 21988832].
UBQLN1 interacts with FAM163A (IntAct) [PMID 32814053]; FAM163B (IntAct/BioGRID) [PMID 32296183]; FAM184A (IntAct) [PMID 32814053]; FAM20C (BioGRID) [PMID 32149426]; FAM83A (IntAct) [PMID 32814053]; FAM86B3P (BioGRID) [PMID 21988832]; FAS (BioGRID) [PMID 21988832]; FBXO25 (BioGRID) [PMID 23940030]; FCGR2A (IntAct/BioGRID) [PMID 25416956]; FGF7 (IntAct/BioGRID) [PMID 21988832]; FKBP2 (IntAct/BioGRID) [PMID 25416956]; FLNA (BioGRID) [PMID 33277362]; FLNB (BioGRID) [PMID 33277362]; FN1 (IntAct/BioGRID) [PMID 25416956]; FOLR3 (IntAct/BioGRID) [PMID 32296183]; FOSL2 (IntAct) [PMID 32814053]; FRYL (BioGRID) [PMID 33277362]; FZD7 (IntAct/BioGRID/HPRD) [PMID 16189514, 31515488, 32296183]; GABPB1 (IntAct) [PMID 32814053]; GABRA1 (BioGRID) [PMID 11528422]; GABRA2 (BioGRID) [PMID 11528422]; GABRA3 (BioGRID/HPRD) [PMID 11528422]; GABRA6 (BioGRID) [PMID 11528422]; GABRB1 (BioGRID) [PMID 11528422]; GABRB2 (BioGRID) [PMID 11528422].
UBQLN1 interacts with GABRB3 (BioGRID) [PMID 11528422]; GABRD (IntAct/BioGRID/HPRD) [PMID 16189514, 25416956]; GAL (IntAct/BioGRID) [PMID 32296183]; GAPDH (BioGRID) [PMID 22863883]; GHDC (BioGRID) [PMID 33277362]; GHRL (IntAct/BioGRID) [PMID 25416956]; GIT2 (IntAct/BioGRID) [PMID 21988832]; GKAP1 (IntAct/BioGRID/HPRD) [PMID 16713569]; GLO1 (BioGRID) [PMID 33277362]; GLYR1 (IntAct) [PMID 32814053]; GNB1 (BioGRID) [PMID 14662753]; GNPDA1 (BioGRID) [PMID 22863883]; GOT1 (BioGRID) [PMID 33277362]; GPR162 (IntAct/BioGRID) [PMID 32296183]; GPX3 (IntAct/BioGRID) [PMID 25416956]; GRM2 (IntAct/BioGRID) [PMID 25416956]; GUCA2A (IntAct/BioGRID) [PMID 32296183]; GUCA2B (IntAct/BioGRID) [PMID 32296183]; GYPB (IntAct/BioGRID) [PMID 25416956, 25910212]; H2AJ (BioGRID) [PMID 33277362]; H2AZ1 (BioGRID) [PMID 35271311]; H2BC21 (BioGRID) [PMID 35271311]; H2BC3 (BioGRID) [PMID 27248496]; H4C1 (BioGRID) [PMID 27248496]; H4C11 (BioGRID) [PMID 27248496].
UBQLN1 interacts with H4C12 (BioGRID) [PMID 27248496]; H4C13 (BioGRID) [PMID 27248496]; H4C14 (BioGRID) [PMID 27248496]; H4C15 (BioGRID) [PMID 27248496]; H4C16 (BioGRID) [PMID 27248496]; H4C2 (BioGRID) [PMID 27248496]; H4C3 (BioGRID) [PMID 27248496]; H4C4 (BioGRID) [PMID 27248496]; H4C5 (BioGRID) [PMID 27248496]; H4C6 (BioGRID) [PMID 27248496]; H4C8 (BioGRID) [PMID 27248496]; H4C9 (BioGRID) [PMID 27248496]; HECTD3 (IntAct) [PMID 32814053]; HERC3 (BioGRID/HPRD) [PMID 18535780, 26476452]; HERC5 (BioGRID) [PMID 33277362]; HERPUD1 (BioGRID) [PMID 18307982]; HES1 (HPRD) [PMID 15492808]; HGS (IntAct/BioGRID/HPRD) [PMID 16159959, 16189514]; HID1 (IntAct) [PMID 32814053]; HK2 (IntAct/BioGRID/HPRD) [PMID 16189514, 25416956]; HNF4A (BIND) [PMID 14988562]; HNRNPA1 (IntAct) [PMID 25616961]; HNRNPH1 (BioGRID) [PMID 26760575]; HSCB (IntAct/BioGRID) [PMID 28380382]; HSD17B12 (IntAct/BioGRID) [PMID 25416956, 32814053].
UBQLN1 interacts with HSPA13 (IntAct/BioGRID/HPRD) [PMID 16189514, 21988832, 25416956, 32296183, 35914814]; HSPA1L (BioGRID) [PMID 22863883]; HTT (BioGRID) [PMID 17603015]; HYPK (BioGRID) [PMID 22939629]; IER3IP1 (IntAct/BioGRID) [PMID 32296183]; IGF1R (BioGRID) [PMID 28075048, 29054976]; IGF2BP1 (BioGRID) [PMID 33277362]; IGF2BP3 (BioGRID) [PMID 33277362]; IGF2R (BioGRID) [PMID 29054976]; IGFBP6 (IntAct/BioGRID) [PMID 32296183]; IGL (BioGRID) [PMID 25416956]; IGLC1 (BioGRID) [PMID 16189514, 21516116, 25416956]; IL37 (IntAct) [PMID 32814053]; IL6ST (IntAct/BioGRID) [PMID 25416956]; INSIG2 (BioGRID) [PMID 19815544]; INSR (BioGRID) [PMID 29054976]; IQGAP2 (BioGRID) [PMID 33277362]; IST1 (IntAct/BioGRID) [PMID 25416956, 32296183]; ITGAV (HPRD) [PMID 10549293]; ITGB3 (HPRD) [PMID 10549293]; ITPRIPL1 (IntAct/BioGRID) [PMID 25416956]; JPH4 (IntAct/BioGRID) [PMID 32296183]; JSRP1 (IntAct/BioGRID) [PMID 32296183]; JUN (IntAct) [PMID 32814053]; KCNK3 (IntAct) [PMID 36012204].
UBQLN1 interacts with KCTD17 (IntAct) [PMID 32814053]; KDELR1 (IntAct/BioGRID) [PMID 28514442]; KDM6B (BioGRID) [PMID 30224337]; KHDC4 (IntAct) [PMID 32814053]; KLHL42 (IntAct/BioGRID/HPRD) [PMID 16189514, 25416956, 32296183]; KRTAP8-1 (IntAct) [PMID 32814053]; LAIR2 (IntAct/BioGRID) [PMID 32296183]; LAMB1 (IntAct/BioGRID) [PMID 32296183]; LAMTOR1 (IntAct) [PMID 32814053]; LAMTOR5 (IntAct) [PMID 32814053]; LCN2 (IntAct/BioGRID) [PMID 32296183]; LETM1 (BioGRID) [PMID 30442662]; LHX4 (BioGRID) [PMID 26871637]; LHX5 (IntAct) [PMID 32814053]; LHX8 (IntAct) [PMID 32814053]; LINC00518 (IntAct) [PMID 32814053]; LITAF (IntAct/BioGRID) [PMID 25416956, 25910212]; LMBR1L (BioGRID) [PMID 31073040]; LMNA (BioGRID) [PMID 33277362]; LMNB1 (BioGRID) [PMID 33277362]; LNPEP (IntAct/BioGRID) [PMID 32296183]; MANBAL (IntAct/BioGRID) [PMID 25416956]; MAOB (IntAct) [PMID 32814053]; MAP1LC3A (BioGRID) [PMID 20529957, 23459205]; MAP1LC3B (BioGRID) [PMID 33545068].
UBQLN1 interacts with MAP3K1 (BioGRID) [PMID 25260751]; MAPT (IntAct) [PMID 26269332, 35063084]; MAX (BIND) [PMID 12808131]; MCM7 (IntAct/BioGRID) [PMID 25416956]; MDK (IntAct/BioGRID) [PMID 32296183]; MESD (IntAct/BioGRID) [PMID 32296183]; MIEF1 (IntAct/BioGRID) [PMID 25416956]; MIEF2 (IntAct/BioGRID/HPRD) [PMID 16189514, 25416956]; MIPEP (BioGRID) [PMID 35831314]; MLLT6 (IntAct/BioGRID) [PMID 25416956]; MOB3C (BioGRID) [PMID 37536630]; MRM1 (IntAct) [PMID 32814053]; MRPS14 (IntAct) [PMID 32814053]; MT-CO1 (IntAct) [PMID 29610859]; MTHFD1 (BioGRID) [PMID 22863883]; MTNR1A (IntAct/BioGRID) [PMID 26514267]; MTOR (BioGRID/HPRD) [PMID 11853878]; MYC (BIND/IntAct) [PMID 12808131, 32814053]; MYDGF (IntAct/BioGRID) [PMID 32296183]; MYG1 (BioGRID) [PMID 26344197]; NAA50 (BioGRID) [PMID 33277362]; NAXD (IntAct/BioGRID) [PMID 25416956]; NBL1 (IntAct/BioGRID/HPRD) [PMID 9303440, 10390159, 25416956, 32296183]; NDE1 (IntAct/BioGRID) [PMID 24722188]; NDEL1 (IntAct) [PMID 32814053].
UBQLN1 interacts with NDOR1 (IntAct/BioGRID) [PMID 32296183]; NEDD8 (IntAct/BioGRID) [PMID 30659753]; NEK7 (BioGRID) [PMID 35831314]; NETO2 (IntAct) [PMID 32814053]; NGLY1 (IntAct/BioGRID) [PMID 25416956, 31515488, 32296183]; NLGN3 (BioGRID) [PMID 26871637]; NLRP12 (IntAct) [PMID 32226298]; NME3 (IntAct/BioGRID) [PMID 25416956, 32296183]; NPC1 (BioGRID) [PMID 33144569]; NPM1 (BioGRID) [PMID 20693704]; NPPA (IntAct/BioGRID) [PMID 25416956]; NPY (IntAct/BioGRID) [PMID 21988832]; NR1D2 (IntAct) [PMID 32814053]; NR1H2 (IntAct) [PMID 32814053]; NT5C3A (IntAct/BioGRID) [PMID 25910212]; NTRK1 (BioGRID) [PMID 25921289]; NUBP1 (BioGRID) [PMID 22863883]; NUP58 (IntAct/BioGRID) [PMID 25416956]; NXF1 (IntAct/BioGRID) [PMID 32296183]; OCLN (BioGRID) [PMID 33277362]; ODAD3 (IntAct) [PMID 32814053]; OPTN (BioGRID) [PMID 31723608]; OR4N2 (BioGRID) [PMID 33961781]; OR6T1 (BioGRID) [PMID 33961781]; ORAI1 (BioGRID) [PMID 23307288].
UBQLN1 interacts with OST4 (IntAct/BioGRID) [PMID 32296183]; OTUD7B (IntAct) [PMID 32814053]; P3H3 (IntAct) [PMID 32814053]; P4HB (BioGRID/HPRD) [PMID 12095988]; PALS1 (IntAct) [PMID 32814053]; PANX2 (IntAct) [PMID 32814053]; PAQR9 (BioGRID) [PMID 31904842]; PARVA (IntAct/BioGRID) [PMID 21516116]; PBXIP1 (IntAct/BioGRID) [PMID 25416956]; PCDH18 (IntAct/BioGRID) [PMID 32296183]; PCDHA4 (IntAct/BioGRID) [PMID 32296183]; PDCD6 (BioGRID) [PMID 26344197]; PDE6H (IntAct) [PMID 32814053]; PER1 (IntAct) [PMID 32814053]; PIAS2 (IntAct/BioGRID) [PMID 32296183]; PIK3IP1 (IntAct/BioGRID) [PMID 25416956]; PKM (IntAct/BioGRID) [PMID 32814053, 33277362]; PLAAT1 (IntAct/BioGRID) [PMID 32296183]; PLAAT2 (IntAct/BioGRID) [PMID 32296183]; PLAAT3 (IntAct/BioGRID/HPRD) [PMID 16189514, 25416956, 32296183]; PLEKHG7 (IntAct) [PMID 32814053]; PLEKHS1 (IntAct) [PMID 32814053]; PML (BioGRID) [PMID 20693704]; PNKP (IntAct) [PMID 32814053]; PNMA1 (IntAct/BioGRID) [PMID 21516116, 25416956].
UBQLN1 interacts with POLR1D (IntAct) [PMID 32814053]; POLR2E (IntAct) [PMID 32814053]; PPIB (IntAct/BioGRID) [PMID 25416956]; PPIC (IntAct/BioGRID) [PMID 25416956]; PPP1R11 (IntAct) [PMID 32814053]; PPP1R16A (IntAct) [PMID 32814053]; PRAP1 (IntAct/BioGRID) [PMID 21516116, 25416956, 32296183]; PRB1 (BioGRID) [PMID 25416956, 32296183]; PRKAB2 (IntAct) [PMID 32814053]; PRKD2 (BioGRID) [PMID 30652415]; PRKN (BioGRID) [PMID 35987950]; PRPF40A (BIND/IntAct/BioGRID/HPRD) [PMID 15231748]; PRR4 (IntAct/BioGRID) [PMID 32296183]; PSEN1 (IntAct/BioGRID/HPRD) [PMID 11076969, 16813565, 16815845]; PSEN2 (IntAct/BioGRID/HPRD) [PMID 11076969, 16813565, 17614368]; PSMA1 (BioGRID/HPRD) [PMID 10983987, 27114451]; PSMA2 (BioGRID/HPRD) [PMID 10983987, 27114451]; PSMA3 (BioGRID) [PMID 27114451]; PSMA4 (BioGRID) [PMID 27114451]; PSMA5 (BioGRID) [PMID 22939629, 27114451]; PSMA6 (BioGRID/HPRD) [PMID 10983987, 19822669, 27114451]; PSMA7 (BioGRID) [PMID 19822669, 27114451]; PSMB1 (BioGRID) [PMID 27114451]; PSMB2 (BioGRID) [PMID 27114451]; PSMB3 (BioGRID) [PMID 27114451].
UBQLN1 interacts with PSMB4 (BioGRID) [PMID 27114451]; PSMB5 (BioGRID) [PMID 27114451]; PSMB6 (BioGRID) [PMID 27114451]; PSMB7 (BioGRID) [PMID 27114451]; PSMC1 (BioGRID) [PMID 27114451]; PSMC2 (BioGRID) [PMID 22939629, 26476452, 27114451]; PSMC3 (BioGRID) [PMID 27114451]; PSMC4 (BioGRID) [PMID 27114451, 35271311]; PSMC5 (BioGRID) [PMID 27114451]; PSMC6 (BioGRID) [PMID 27114451]; PSMD1 (BioGRID) [PMID 27114451]; PSMD11 (BioGRID) [PMID 27114451]; PSMD12 (BioGRID) [PMID 27114451]; PSMD13 (BioGRID) [PMID 27114451]; PSMD14 (BioGRID) [PMID 17323924, 27114451]; PSMD2 (BioGRID) [PMID 22939629, 27114451]; PSMD3 (BioGRID) [PMID 15147878, 27114451]; PSMD4 (IntAct/BioGRID/HPRD) [PMID 11827521, 15147878, 16862145, 17082820, 20059542, 27114451 and 3 more]; PSMD6 (IntAct/BioGRID) [PMID 25416956, 27114451]; PSMD7 (BioGRID) [PMID 27114451]; PSMD8 (BioGRID) [PMID 27114451]; PSME1 (IntAct) [PMID 32814053]; PSORS1C2 (IntAct/BioGRID) [PMID 32296183]; PTMA (IntAct) [PMID 32814053]; PTN (BioGRID) [PMID 21988832].
UBQLN1 interacts with PYM1 (BioGRID) [PMID 22863883]; RAB2B (IntAct) [PMID 32814053]; RABL2B (IntAct) [PMID 32814053]; RAD23A (BioGRID) [PMID 17098253, 26344197]; RAD23B (BioGRID) [PMID 22939629, 26344197]; RAD51 (BioGRID) [PMID 25416956]; RAI14 (BioGRID) [PMID 33277362]; RAI2 (IntAct/BioGRID) [PMID 32296183]; RALA (BioGRID) [PMID 33277362]; RAP1GDS1 (BioGRID) [PMID 22863883]; RARA (BioGRID) [PMID 20693704]; RASSF5 (IntAct/BioGRID/HPRD) [PMID 16713569, 25416956, 32296183]; RBMS1 (BioGRID) [PMID 22939629]; RELA (IntAct/BioGRID) [PMID 26476452, 32814053]; RGR (IntAct) [PMID 32814053]; RHEB (IntAct) [PMID 32814053]; RIC8A (IntAct/BioGRID/HPRD) [PMID 16189514, 16713569, 21516116, 25416956, 29892012]; RNF144B (BioGRID) [PMID 32296183]; RNF185 (BioGRID) [PMID 17558393]; RNF208 (IntAct/BioGRID) [PMID 25416956]; RNF4 (IntAct/BioGRID) [PMID 32296183]; RPL23A (BioGRID) [PMID 33277362]; RPL26 (BioGRID) [PMID 33277362]; RPL30 (BioGRID) [PMID 33277362]; RPL31 (IntAct/BioGRID) [PMID 32814053, 33277362].
UBQLN1 interacts with RPLP2 (BioGRID) [PMID 33277362]; RPN1 (IntAct/BioGRID) [PMID 25416956, 31515488]; RPS10 (BioGRID) [PMID 33277362]; RPS15 (BioGRID) [PMID 33277362]; RPS19 (BioGRID) [PMID 33277362]; RPS25 (BioGRID) [PMID 33277362]; RPS27A (IntAct/DIP/BioGRID) [PMID 16007098, 23823328, 32296183]; RPS3A (BioGRID) [PMID 33277362]; RPS7 (BioGRID) [PMID 33277362]; RSRC2 (IntAct/BioGRID) [PMID 25416956]; RTL8A (IntAct/BioGRID/HPRD) [PMID 16189514, 25416956]; RTL8B (IntAct/BioGRID) [PMID 25416956, 32296183]; RTL8C (IntAct/BioGRID/HPRD) [PMID 16713569, 25416956, 32296183]; SAR1B (BioGRID) [PMID 35271311]; SCG2 (IntAct/BioGRID) [PMID 21516116, 32296183]; SCG5 (IntAct/BioGRID) [PMID 25416956]; SCMH1 (IntAct/BioGRID) [PMID 25416956]; SEM1 (IntAct/BioGRID) [PMID 24811749]; SEMA4G (IntAct) [PMID 32814053]; SERPINE1 (IntAct/BioGRID) [PMID 25416956]; SERPINI2 (IntAct/BioGRID/HPRD) [PMID 16189514, 16713569, 21516116, 25416956, 31515488, 32296183]; SEZ6L (IntAct/BioGRID) [PMID 32296183]; SFXN1 (BioGRID) [PMID 22939629]; SIL1 (IntAct/BioGRID) [PMID 25416956]; SLC16A3 (IntAct/BioGRID) [PMID 32296183].
UBQLN1 interacts with SLC29A2 (IntAct/BioGRID) [PMID 25416956]; SLC45A4 (BioGRID) [PMID 33961781]; SLC5A10 (BioGRID) [PMID 33961781]; SLPI (IntAct/BioGRID) [PMID 32296183]; SMAD4 (BioGRID) [PMID 31932471]; SMAD9 (BIND/IntAct/BioGRID/HPRD) [PMID 15231748]; SMCHD1 (BioGRID) [PMID 33277362]; SMIM19 (IntAct/BioGRID) [PMID 32296183]; SMIM2 (IntAct/BioGRID) [PMID 25416956]; SMR3B (IntAct/BioGRID) [PMID 25416956]; SMURF1 (BioGRID) [PMID 20804422]; SNRNP70 (BioGRID) [PMID 22939629]; SNW1 (IntAct) [PMID 32814053]; SOCS6 (IntAct/BioGRID) [PMID 28883622, 32814053]; SOD1 (BioGRID) [PMID 33277362]; SOD3 (IntAct/BioGRID) [PMID 32296183]; SP2 (IntAct) [PMID 32814053]; SPAG8 (IntAct/BioGRID) [PMID 32296183]; SPARC (BioGRID) [PMID 21852239]; SPATA12 (IntAct) [PMID 32814053]; SPATA24 (IntAct) [PMID 32814053]; SPATS1 (IntAct) [PMID 32814053]; SPRY4 (IntAct) [PMID 32814053]; SPTAN1 (BioGRID) [PMID 33277362]; SPTBN1 (BioGRID) [PMID 33277362].
UBQLN1 interacts with SRGN (IntAct/BioGRID) [PMID 25416956, 32296183]; STAC (IntAct) [PMID 32814053]; STAM2 (IntAct/BioGRID) [PMID 16159959, 32296183]; STIM1 (IntAct) [PMID 32814053]; STMN1 (BioGRID) [PMID 26344197]; STMN3 (BioGRID) [PMID 21852239]; SYNCRIP (BioGRID) [PMID 33277362]; SYNJ2BP (BioGRID) [PMID 27345149]; TAF1 (BIND) [PMID 12808131]; TARDBP (BioGRID) [PMID 19112176]; TBX6 (IntAct) [PMID 32814053]; TCAP (IntAct) [PMID 32814053]; TDRD3 (BioGRID) [PMID 33277362]; TEN1 (IntAct) [PMID 32814053]; TENT5C (BioGRID) [PMID 32963011]; TERF1 (IntAct) [PMID 32814053]; TEX12 (IntAct) [PMID 32814053]; TEX35 (IntAct) [PMID 32814053]; TFF1 (IntAct/BioGRID/HPRD) [PMID 16189514, 32296183]; THAP3 (IntAct) [PMID 32814053]; TICAM1 (BioGRID) [PMID 21695056]; TIMM17B (IntAct) [PMID 32814053]; TLE4 (BioGRID) [PMID 33361760]; TLR4 (BioGRID) [PMID 21695056]; TMCO6 (IntAct/BioGRID/HPRD) [PMID 16189514, 25416956, 32296183].
UBQLN1 interacts with TMEM186 (IntAct) [PMID 32814053]; TMEM258 (IntAct/BioGRID) [PMID 32296183]; TMEM31 (IntAct/BioGRID) [PMID 25416956, 32296183, 33961781]; TMEM37 (BioGRID) [PMID 21988832]; TMEM61 (IntAct) [PMID 32814053]; TMEM67 (BioGRID) [PMID 26871637]; TMUB2 (IntAct/BioGRID) [PMID 25416956, 32814053]; TNFAIP3 (BioGRID) [PMID 34839354]; TNFRSF1A (BioGRID) [PMID 21988832]; TNFRSF1B (BioGRID) [PMID 21988832]; TPT1 (BioGRID) [PMID 28846114]; TRAF2 (IntAct) [PMID 22810586]; TREX1 (BioGRID) [PMID 23979357]; TRIAP1 (BioGRID) [PMID 26344197]; TRIM23 (IntAct/BioGRID) [PMID 32296183, 32814053]; TRIM25 (BioGRID) [PMID 29117863]; TRIM32 (IntAct/BioGRID/HPRD) [PMID 16189514, 25416956, 32296183]; TRIM35 (IntAct) [PMID 32814053]; TRIM67 (BioGRID) [PMID 36215168]; TSC22D4 (IntAct) [PMID 32814053]; TSPAN2 (IntAct) [PMID 32814053]; TTC23L (IntAct) [PMID 32814053]; TUBGCP4 (IntAct) [PMID 32814053]; TXNDC12 (IntAct/BioGRID) [PMID 25416956, 31515488]; UBA1 (IntAct) [PMID 25260751].
UBQLN1 interacts with UBA52 (IntAct/DIP/BioGRID) [PMID 16007098, 23823328, 32296183]; UBB (IntAct/DIP/BioGRID) [PMID 16007098, 23823328, 25416956, 32296183]; UBC (IntAct/DIP/BioGRID) [PMID 15004330, 15147878, 16007098, 16196087, 19798103, 22428841 and 10 more]; UBE2A (IntAct/BioGRID) [PMID 22939629, 32814053]; UBE2B (BioGRID) [PMID 22939629]; UBE2C (BioGRID) [PMID 22939629]; UBE2D1 (BioGRID) [PMID 22939629]; UBE2D2 (BioGRID) [PMID 22939629]; UBE2I (BioGRID) [PMID 32296183]; UBE2N (IntAct) [PMID 25260751]; UBE2V1 (IntAct/BioGRID) [PMID 25260751, 25416956, 32296183, 32814053]; UBE3A (IntAct/BioGRID/HPRD) [PMID 10983987, 29426014, 35358511]; UBE4B (BioGRID) [PMID 22939629, 26344197]; UBL4A (BioGRID) [PMID 23246001]; UBL7 (BioGRID) [PMID 22939629]; UBQLN2 (IntAct/BioGRID/HPRD) [PMID 10983987, 16813565, 30442662, 32296183, 35831314, 36423739]; UBQLN4 (IntAct/BioGRID/HPRD) [PMID 16713569, 22939629, 23459205]; UBXN1 (IntAct/BioGRID) [PMID 22939629, 25416956]; UBXN4 (IntAct/BioGRID) [PMID 19822669, 25416956, 32296183]; UBXN7 (IntAct/BioGRID) [PMID 32296183]; UCHL3 (BioGRID) [PMID 22939629, 33277362]; UCHL5 (BioGRID) [PMID 34761751]; UNK (BioGRID) [PMID 22939629]; USF1 (IntAct) [PMID 32814053]; USP34 (BioGRID) [PMID 22939629].
UBQLN1 interacts with USP9X (BioGRID) [PMID 22939629]; VCP (BioGRID) [PMID 19822669, 23383273, 29540532]; VPS26A (BioGRID) [PMID 22939629]; VPS4B (BioGRID) [PMID 22939629]; VPS54 (IntAct) [PMID 32814053]; VWC2 (IntAct/BioGRID) [PMID 32296183]; WBP1L (IntAct) [PMID 32814053]; WBP2 (BioGRID) [PMID 27578003]; WDFY1 (BioGRID) [PMID 22939629]; WDR1 (BioGRID) [PMID 35831314]; WDR76 (BioGRID) [PMID 27248496]; WFDC12 (IntAct/BioGRID) [PMID 32296183]; WNT7A (IntAct) [PMID 32814053]; WWP2 (BioGRID) [PMID 35331737]; XPO4 (BioGRID) [PMID 25416956]; YAP1 (BioGRID) [PMID 27684187]; YBX1 (BioGRID) [PMID 33277362]; YBX3 (BioGRID) [PMID 33277362]; ZBTB14 (IntAct) [PMID 32814053]; ZBTB8B (IntAct/BioGRID) [PMID 32296183]; ZC2HC1C (IntAct) [PMID 32814053]; ZCCHC17 (IntAct) [PMID 32814053]; ZDHHC4 (BioGRID) [PMID 33961781]; ZDHHC5 (IntAct) [PMID 31402609]; ZFAND2B (IntAct/BioGRID) [PMID 25416956].
UBQLN1 interacts with ZG16 (IntAct/BioGRID/HPRD) [PMID 16713569, 25416956, 32296183]; ZG16B (IntAct/BioGRID) [PMID 25416956]; ZMYM2 (BioGRID) [PMID 32891193]; ZMYM3 (BioGRID) [PMID 26344197]; ZMYM4 (IntAct/BioGRID) [PMID 25416956, 26344197]; ZMYM5 (IntAct/BioGRID) [PMID 32296183]; ZNF296 (IntAct) [PMID 32814053]; ZNF333 (IntAct) [PMID 32814053]; ZNF343 (IntAct/BioGRID) [PMID 25416956]; ZNF829 (IntAct) [PMID 32814053]; ZNRD2 (BioGRID) [PMID 22939629]; ZRANB1 (BioGRID) [PMID 35944360]; ZRANB2 (BioGRID) [PMID 22939629].
UBQLN1 is in a complex with PSMA1 (CORUM) [PMID 10983987]; PSMA2 (CORUM) [PMID 10983987]; PSMA6 (CORUM) [PMID 10983987]; UBE3A (CORUM) [PMID 10983987]; UBQLN2 (CORUM) [PMID 10983987]; UBXN4 (CORUM) [PMID 19822669]; VCP (CORUM) [PMID 19822669].